# ABalapp

Organism: Caenorhabditis elegans
Source: Alliance of Genome Resources curated wild-type expression

embryonic cell

Genes expressed here (4):
- ceh-13 (Homeobox protein ceh-13): (Nematoda Life Stage, immunohistochemistry) PMID:10068646; (Nematoda Life Stage, immunohistochemistry) PMID:9334268
- egl-18 (Putative transcription factor egl-18): (Nematoda Life Stage, in situ reporter) PMID:11532911
- elt-6 (Transcription factor elt-6): (Nematoda Life Stage, in situ reporter) PMID:11532911
- lag-2 (Protein lag-2): (Nematoda Life Stage, in situ reporter) PMID:9012530

Identifier: WBbt:0005946
Parent terms: is a embryonic cell
